# TTC33

Organism: Homo sapiens
Source: miEAA, NPInter precursor

microRNAs (2):
hsa-mir-6807, hsa-mir-6838
